Organism: Homo sapiens
Source: miEAA, miRTarBase mature

microRNAs (4):
hsa-miR-92a-3p hsa-miR-744-5p hsa-miR-155-5p hsa-miR-18a-3p

microRNA set: RHEB
